Organism: Caenorhabditis elegans
Source: Alliance of Genome Resources curated wild-type expression

Genes expressed here (1):
- lin-12 (lin-12/Notch intracellular domain): (Nematoda Life Stage, in situ reporter) PMID:8647389

Structure: Z4.paappp hermaphrodite
Posterior epithelial sheath cell of proximal arms, have muscle fibers, and of pedigree Z4.paappp.
Identifier: WBbt:0004466
Parent terms: is a posterior epithelial sheath cell of proximal gonadal arms
